# regulation of protein phosphorylation

Organism: Candida albicans SC5314
Source: Gene Ontology annotations
Aspect: biological process
Evidence codes: IEA electronic annotation

Any process that modulates the frequency, rate or extent of addition of phosphate groups into an amino acid in a protein.

Genes annotated directly (1):
- BCY1 (cAMP-dependent protein kinase regulatory subunit): acts upstream of or within, IEA

Further genes annotated to more specific terms (11):
CAALFM_C302720WA, CCN1, CLG1, CLN3, HGC1, PCL1, PCL2, PCL5, PCL7, PHO80, TFB3

Identifier: GO:0001932
Synonyms: regulation of protein amino acid phosphorylation
Parent terms: is a regulation of protein modification process; is a regulation of phosphorylation
Regulates: regulates protein phosphorylation
Child terms with annotated genes: positive regulation of protein phosphorylation (1); regulation of protein kinase activity (11)
